Cell type: Circulating immune cell, Intestine, Invasive adenocarcinoma
Species: Mus musculus
Database: CellMarker 2.0
Papers: Tumor-initiating stem cell shapes its microenvironment into an immunosuppressive barrier and pro-tumorigenic niche. Cell reports 2021 (PMID 34496236)
Tissue: Intestine
Condition: Invasive adenocarcinoma

Marker genes (1):
- Ly6c2 (lymphocyte antigen 6 family memberC2): experiment (PMID 34496236)
